Organism: Homo sapiens
Source: Harmonizome dataset dbGAP Gene-Trait Associations
Set type: trait
Association: gene-trait associations curated from genetic association studies
Measurement: genetic association by data aggregation from genome-wide association and other genetic association studies

Genes (23):
- HLA-DQA1 (major histocompatibility complex, class II, DQ alpha 1)
- LPP (LIM domain containing preferred translocation partner in lipoma)
- BLTP1 (bridge-like lipid transfer protein family member 1)
- ATXN2 (ataxin 2)
- ETS1 (ETS proto-oncogene 1, transcription factor)
- TAGAP (T cell activation RhoGTPase activating protein)
- PUS10 (pseudouridine synthase 10)
- PTPN2 (protein tyrosine phosphatase non-receptor type 2)
- BACH2 (BACH transcriptional regulator 2)
- ZMIZ1 (zinc finger MIZ-type containing 1)
- ICOSLG (inducible T cell costimulator ligand)
- MMEL1 (membrane metalloendopeptidase like 1)
- MROH3P (maestro heat like repeat family member 3, pseudogene)
- ICOS (inducible T cell costimulator)
- PLEK (pleckstrin)
- ARHGAP31 (Rho GTPase activating protein 31)
- NFIA (nuclear factor I A)
- ELMO1 (engulfment and cell motility 1)
- YDJC (YdjC chitooligosaccharide deacetylase homolog)
- FRMD4B (FERM domain containing 4B)
- CD247 (CD247 molecule)
- MYNN (myoneurin)
- WNT3 (Wnt family member 3)

Gene list: Celiac Disease
A food allergy that is caused by a reaction located_in small intestine to gliadin, a prolamin (gluten protein) found in wheat, and similar proteins found in the crops of the tribe Triticeae. The disease is associated with HLA-DQ gene. It has_symptom abdominal pain, has_symptom constipation, has_symptom diarrhea, has_symptom nausea and vomiting, and has_symptom loss of appetite.. A malabsorption syndrome that is precipitated by the ingestion of GLUTEN-containing foods, such as wheat, rye, and barley. It is characterized by INFLAMMATION of the SMALL INTESTINE, loss of MICROVILLI structure, failed INTESTINAL ABSORPTION, and MALNUTRITION.|A food hypersensitivity that is caused by a reaction located_in small intestine to gliadin, a prolamin (gluten protein) found in wheat, and similar proteins found in the crops of the tribe Triticeae. The disease is associated with HLA-DQ gene. It has_symptom abdominal pain, has_symptom constipation, has_symptom diarrhea, has_symptom nausea and vomiting, and has_symptom loss of appetite.|A malabsorption syndrome that is precipitated by the ingestion of foods containing GLUTEN, such as wheat, rye, and barley. It is characterized by INFLAMMATION of the SMALL INTESTINE, loss of MICROVILLI structure, failed INTESTINAL ABSORPTION, and MALNUTRITION. (Experimental Factor Ontology, EFO_0001060)
